Organism: Homo sapiens
Source: Enrichr library GO Biological Process 2026
Set type: genes annotated to a Gene Ontology biological process
Resource: http://www.geneontology.org/

Genes (9):
HACL1, LONP2, PEX1, PEX12, PEX16, PEX19, PEX5, PEX6, ZFAND6

Set: Protein Targeting to Peroxisome (GO:0006625)
